PRDM6 (PR/SET domain 6)
Homo sapiens, ChEA3 tissue library, innate immunity

Content: genes co-expressed with the factor in samples of this tissue

Co-expressed genes (300):
DPPA2, RP11-506B6.7, NLRP5, CRB3, MTCO2P23, S100G, MTCO1P23, RP11-134E15.1, MTATP6P23, ZNF736P9Y, SLC25A6P3, DUTP2, SNRPEP7, RP11-746M1.8, RP11-351O1.4, RP11-349G13.1, TRGVB, DYNLL1P7, SPTLC1P5, CTB-88F18.4, RP11-585F1.8, RP11-507K13.6, CTD-3105H18.4, HMGB3P6, RP11-5G18.2,
C4orf50, GAPDHP45, RP5-961K14.1, RP11-368P15.1, OSTCP6, RP11-278L15.7, RP11-413E1.2, RP11-252I14.2, AC114755.7, RP11-3L10.3, RP1-34B20.4, RP11-361F15.5, PCNPP1, AC138645.1, RPL7P46, BCAS2P1, HNRNPA1P70, L34079.2, RP11-120J4.1, IRX4, GAPDHS, PSMA2P3, CDC20, RP11-152C15.1, AC013267.1,
ZNF550, RP11-799D4.1, RP1-209B5.2, RP11-707G14.8, CTD-3107M8.2, AKR7L, RP5-1049G16.4, RP11-113K21.1, AC009120.3, ACTBP12, RP13-383K5.4, CCNB2P1, RP11-139K1.2, AC254944.1, RP3-401D24.1, HMGN2P32, HMGB2P1, RP11-490D19.8, RPSAP57, ST13P11, RP1-181J22.1, CHCHD2P11, MC5R, SNRPGP18, ATP8B5P,
CIDEC, RP1-28C20.1, ACP6, NDUFA9P1, CTD-3105H18.14, CTC-281F24.2, UNC5CL, AP1B1P1, RP11-509M23.1, CTD-2518G19.1, RPL23AP63, KIF24, AMY1B, AC002069.5, AMY1A, GLYAT, KIF20A, RP11-26H16.1, ZNF354A, NPFFR2, AC025750.5, RNF26, ZNF625, HNRNPA1P61, AC243945.1,
RPS24P6, PTTG3P, MEAK7, MOCS3, ZNF890P, RP11-46A10.8, TAF7L, RP11-219G10.1, ZNF723, AC093106.4, DEPDC1B, RP11-758G22.2, RP11-79P5.3, ZNF732, RP1-232L24.4, HNRNPA1P71, ANAPC1P1, PGAM1P10, RPL7P33, TTLL2, RP11-267J23.4, COX7B2, SCGB1A1, KB-226F1.4, ARSF,
SPMIP8, UBE2CP2, TPK1, RP11-420H19.3, ARL4AP2, OR7A5, RPL29P25, TROAP, IFITM9P, GAL3ST1, KLKP1, WRAP53, RP11-40H20.5, AC104843.3, KRT17P7, RP11-467I20.3, AC243687.1, CTC-359D24.3, PTTG1, SLC4A1APP1, RP11-343C2.9, PPIAP32, FRG1GP, ZNF845, GAPDHP23,
HNRNPA1P2, RP11-430C7.2, SSX1, GAPDHP20, HMGB1P1, AC129778.2, RP11-1396O13.2, RP11-475E11.2, APOF, ZW10, KANSL2, SLC35G2, RP11-347C18.1, ENPP7P1, KRTAP9-6, CFAP57, WDR45BP1, KRT17P5, ATP6V1E1P1, RP11-119H12.1, CBY3, RP11-522B15.6, ZNF823, HNRNPA1P37, ABRA,
PHB1P21, EIF4A1P2, SLC7A5P2, FAM24B, ZNF45, HNRNPCP3, RPL13P2, GUSBP1, GOT1, AKR1E2, SCMH1, FRG1DP, DDX50P2, ERAL1, ATP5MFP6, TRIP13, RPS4XP8, AC010412.1, AC022405.1, CTD-2369P2.10, ADAM20, SCGB2B2, RP4-612B15.2, COX19, SPDYE20P,
DMBT1L1, AC009237.8, ZIM3, RP11-156P1.2, CRIPTO3, RPL3P9, RPL7P24, SIRT5, EXD1, TPO, CX3CR1, RTBDN, PPP1R1C, CTD-2290C23.1, GPS2P1, RP11-514P8.7, SERPINB5, FRMPD2, NPM1P12, RFTN1P1, TMEM225, HMGB2, RP11-462L8.2, RP1-273G13.1, ANKRD20A8P,
CCNB2, RP11-639F1.3, ODAPH, RPL17P50, PRIM2, SLC30A8, OR7E102P, MRPS18BP2, ELMO2P1, RP11-180P8.5, CBLL2, RP11-349G13.3, MAGEA8, RP11-624D20.1, RPL34P22, RP11-641C17.3, RP11-1006G14.3, RP11-116B19.2, COX6CP17, RP11-536P16.5, RP11-763B22.11, RP11-708L7.9, GTSF1L, PIBF1, OSTCP8,
RP11-209M4.1, RP5-1147A1.1, RP11-479O9.3, SNRPGP5, AC008427.2, NDUFA5P11, RP1-300I2.2, RP11-417N10.3, NPRL2, RP11-248J23.7, RBPJP6, BDP1P, RP11-239C9.1, TCEAL6, LLGL2, ZNF123P, MRPL49P1, RP11-298C3.2, HNRNPA3P9, AC069063.2, KNG1, CLDN19, RP11-401E9.3, FAM133DP, H3C4,
RP5-867C24.1, SIRPD, GDNF, RP11-392O18.2, HMGN2P31, RP11-236F9.2, MCCC1, SLC25A6P2, AC092610.12, RP11-1275J23.3, IGLV1-44, TMPRSS12, AP001052.1, TUFMP1, SPDYE4, RPL21P40, CTD-2562G15.2, RP11-460G11.2, ABBA01000934.1, CNN2P4, EFCAB10, OSTCP1, CEACAM5, LINGO4, DUS4L
